Organism: Homo sapiens
Source: Enrichr library TargetScan microRNA 2017
Set type: predicted targets of a microRNA
Resource: http://www.targetscan.org/

Genes (262):
CT62, ITIH5, NTM, PLXNA2, IL2RA, ATXN1, RLIM, DLG5, SUGCT, NAT16, GJD3, TRL-AAG2-3, MTSS2, LIMD1, MARVELD1, VTI1A, PPP1R1A, SERINC5, SMPD3, STK35, MGAT3, GRK2, ATP5IF1, PAX8, CHCHD3,
RSBN1, BCAS3, GOLGA3, KNDC1, B3GALNT2, CMC4, NHLH2, EPHA10, CTC1, PLEKHM3, KAT5, BAG5, GADD45G, CTSL, COL4A4, TPTE2, TNFRSF10D, TTC28, SMU1, PTPA, YEATS2, ALPP, YPEL5, KMT5A, UNKL,
SOX18, LRSAM1, ARHGAP35, ATP2B2, AKAP13, FJX1, KCTD10, MPP7, KLHL14, TMCO5A, MTHFR, LTN1, MAGIX, MEX3B, ZFAND3, MAP7D1, KCTD2, FAAP20, VAMP2, EPOP, KIF1B, TANC2, LETM1, SLC6A20, MTDH,
DAP, S1PR1, PAX2, SLC25A20, ILDR2, PARVA, ABL2, PRKCZ, CUX1, PLAUR, DLX6, SCN8A, MAFK, FXYD7, AGAP3, TMEM185B, CAMK2N2, FBXL20, MTHFSD, QRFPR, TNFRSF25, PPP1R11, SHISA7, PRKAR2B, LRRTM4,
ZBTB45, UPF1, HLX, BCCIP, CHST7, SOX8, ICAM3, LHX1, RAX, CREB3L1, KHNYN, CYGB, IQCK, SOX11, KCNS1, PARD6G, POLR3A, SIAH3, RAI1, ACO2, DPP6, AAK1, TTC3, GCSAML, PHOX2B,
C20orf203, NFATC2, STS, L3MBTL4, SYT7, TNFRSF8, SLC27A4, GNG7, RAD9A, KIF3B, MED28, KCND1, CXCR1, WSCD1, ZNF326, BAD, ISLR2, PTPRJ, EPB41L5, UNC119B, ID4, SLC66A2, PRDM16, GATAD2A, SEPTIN7,
GSE1, MSC, PKN2, KRT82, CYB561D1, MMP24, CLMN, TTC9, PRKX, BFAR, AQP3, RIPK1, WNT3A, SLC35F1, HLA-DOA, PMM2, CD300LB, RASSF3, TMC8, MAPK4, ZBTB7A, TLX1, PRKCA, MAP2K4, CHRM1,
CMKLR2, CKLF, SGSM2, ING5, LCNL1, KIF16B, SLC26A9, ATP1A2, ASPNAT, SYN3, TPGS1, ZC3H4, DIRAS1, RIMS4, TIFA, VCPKMT, INPP5E, DNAJC30, SURF6, AKAP17A, GLIPR2, TNRC6C, TARBP2, FOXK1, ARMC7,
MAPKAPK3, LRRC27, FBXO28, PGAP6, KIAA0040, STEAP1B, SIK2, NOL9, PITX1, HMG20B, EIF2D, GADD45B, SDC1, SLA2, RASD2, C1orf159, CREB3L3, SLC25A2, ONECUT2, ATXN7L3, NRIP3, ATG12, COTL1, CAMK2A, CDHR1,
CLDN5, NWD1, CLIP2, CERS6, SCN4B, SNCB, NRGN, PATE3, GRAMD4, ZNF775, EPM2A, DPH2, CA12, GNA12, RAB36, ANO6, MEGF8, TFDP2, RBPMS, VSX1, XRCC3, PGPEP1, FRMD4A, NUP98, GPR107,
USP47, TIMM22, YKT6, MEIS3, SCAI, MIER2, BOLA1, SMC1A, WDR20, BOC, CLN6, PNO1

Gene set: hsa-miR-127-3p
